Organism: Danio rerio
Source: Gene Ontology annotations
Aspect: biological process
Evidence codes: IBA biological aspect of ancestor; IEA electronic annotation

Genes annotated directly (2):
- papola (poly(A) polymerase alpha): involved in, IEA
- tent4b (terminal nucleotidyltransferase 4B): involved in, IBA

Further genes annotated to more specific terms (46):
angel2, clp1, cpsf1, cpsf6, cstf1, cstf2, cstf3, dkc1, elac1, elac2, exosc1, exosc10, exosc2, exosc5, exosc6, exosc9, fip1l1b, gnl3, ints1, ints11, ints12, ints14, ints2, ints4, ints5,
ints6l, ints7, ints8, larp7, nudt21, parn, rexo1, rprd1b, rps21, si:dkey-240k8.1, si:dkey-240k8.2, slbp, ssu72, supv3l1, tent2, toe1, trnt1, tut1, usb1, wdr33, zgc:152968

GO term: RNA 3'-end processing
Any process involved in forming the mature 3' end of an RNA molecule.
Identifier: GO:0031123
Synonyms: RNA 3' end processing
Parent terms: is a RNA processing
Child terms with annotated genes: mitochondrial RNA 3'-end processing (4); mRNA 3'-end processing (17); rRNA 3'-end processing (8); sno(s)RNA 3'-end processing (6); snRNA 3'-end processing (16); tRNA 3'-end processing (3); regulatory ncRNA 3'-end processing (1); co-transcriptional RNA 3'-end processing, cleavage and polyadenylation pathway (5)
